microRNA set: GSTT2B
Species: Homo sapiens
Database: miEAA, NPInter mature

microRNAs (1):
hsa-miR-16-1-3p
